JMJD7 (Homo sapiens): relations recorded in curated interaction databases

JMJD7 interacts with CASP6 (IntAct) [PMID 32814053]; CCT2 (IntAct/BioGRID) [PMID 24981860]; CCT3 (IntAct/BioGRID) [PMID 24981860]; CCT4 (IntAct/BioGRID) [PMID 24981860]; CCT6A (IntAct/BioGRID) [PMID 24981860]; CCT7 (IntAct/BioGRID) [PMID 24981860]; CCT8 (IntAct/BioGRID) [PMID 24981860]; DRG2 (IntAct/BioGRID) [PMID 32296183]; FAF2 (IntAct/BioGRID) [PMID 24981860]; FOXI1 (IntAct/BioGRID) [PMID 32296183]; GCM2 (IntAct/BioGRID) [PMID 32296183]; HGS (IntAct/BioGRID) [PMID 32296183]; HSPB1 (IntAct) [PMID 32814053]; KIF1B (IntAct) [PMID 32814053]; LAMP2 (IntAct) [PMID 32814053]; NDUFA4 (IntAct/BioGRID) [PMID 24981860]; OXER1 (IntAct/BioGRID) [PMID 32296183]; POGZ (IntAct/BioGRID) [PMID 32296183]; POM121 (IntAct/BioGRID) [PMID 32296183]; POM121C (BioGRID) [PMID 32296183]; PRNP (IntAct/BioGRID) [PMID 29791485]; PRPF40A (IntAct) [PMID 32814053]; RAN (IntAct) [PMID 32814053]; SAMD11 (IntAct/BioGRID) [PMID 32296183]; SH3GLB1 (IntAct) [PMID 32814053].
JMJD7 interacts with SHBG (HPRD) [PMID 15862967]; SNRPC (IntAct/BioGRID) [PMID 32296183]; TOP3B (BioGRID) [PMID 35748872]; UBAP2 (IntAct/BioGRID) [PMID 32296183]; VAC14 (IntAct/BioGRID) [PMID 25416956]; WFS1 (IntAct) [PMID 32814053]; ZDHHC17 (IntAct) [PMID 24705354].